Organism: Homo sapiens
Source: ChIP-Atlas target genes
Method: ChIP-seq peaks within 1 kb of the transcription start site, averaged over public experiments; at most 1,000 genes are listed

Genes ranked by mean peak score (1000):
ST3GAL2, BANP, UCKL1, PANK4, TMEM115, TTC33, TCEA2, PDE6D, COPS7B, CTDP1, TFEB, UNK, FBXL19, USP48, MED15, ZNF605, GSPT1, IFRD2, SMPD3, AP2S1, BOD1, MAF1, PRCC, ZFYVE1, ORMDL3,
NPRL2, CYB561D2, MTRNR2L2, PNKD, AAMP, SCNM1, LYSMD1, NUDCD1, CLEC16A, CCDC90B, TFPT, PRPF31, DDX23, AHCYL2, CTF1, KMT2B, FEM1A, DFFA, BTRC, CALCOCO1, TMTC3, CEP290, DSTYK, SNX17, EIF2B4,
DYNC1I2, PHF12, MXI1, H1-2, ZNF337, CHMP4B, HIKESHI, TRAPPC3, PPRC1, RTEL1, GFUS, ZSCAN22, DERL1, CACNG7, TMEM43, CHCHD4, MTRNR2L8, GINS3, CCP110, MICOS13, HSD11B1L, NTAN1, PABPC1, SCRIB, ZNF32,
TSNAXIP1, RANBP10, FYCO1, BUB1B, ZNF420, UBQLN4, LAMTOR2, WNK1, H3C13, PAFAH2, H2BC18, ZNF189, MRPL50, ATG4C, BOLA1, RABAC1, NCLN, NEDD8-MDP1, NEDD8, GMPR2, ZNF140, ZNF225, WDR87, SIPA1L3, TPGS1,
FASTKD1, NOP14, GRK4, ZFYVE28, CFAP99, SETMAR, SCAF1, H3C2, MMACHC, CCDC163, INTS9, HMBOX1, ZNF169, H2BC21, H2AC21, H2AC20, ATP5F1D, HSPH1, STAU1, ASXL1, TSC2, NTHL1, TMEM59, CNOT1, PHB1,
UBR2, KBTBD7, SYMPK, FOXA3, CRTC2, H4C15, H4C14, ZNF749, PPP1R13L, FAM168A, CEP97, SLC25A19, SMARCAL1, H3C15, H3C14, ZCCHC8, H4C2, H1-4, GSK3A, H2BC11, H2AC11, CLDND1, VAPA, H4C1, H3C1,
CDK8, CALR3, C19orf44, EPOP, HSP90B1, H2BC5, CMPK1, SNX16, H4C11, PANK3, TNFAIP1, IFT20, ZNF133, CLPB, KBTBD6, SPECC1, TSACC, CCT3, SGSM3, TXNDC9, EIF5B, STK25, PNPLA6, ACTR1A, MTRF1,
FAM222A, FIS1, LETM1, BUB3, ELOC, ZNF354C, ZNF224, MED11, WDPCP, MDH1, ZNF527, JOSD2, H2BC26, H2AC25, CLP1, FOXO4, ZFYVE19, DNAJC17, H4C12, TBX6, NRAS, GPBP1L1, MRPL24, PPP2R5B, ZNF112,
SIRT2, NFKBIB, C1orf159, MAD2L1BP, GTPBP2, TMEM69, TSSC4, DGAT1, SUFU, FBXW11, UBAC1, H2BC12, H2AC12, SEL1L, HTRA2, CTU1, SDCCAG8, CEP170, BICD2, ITPR1, SNAPC5, ZNF500, DDX47, AP2M1, VEZF1,
TIMM13, ZNF230, H4C9, RIC8B, C8orf76, RTTN, TOR2A, ZNF554, ZNF436, PSMD11, CSDE1, FBXO46, CNOT4, INVS, ERP44, PPP1R12C, ZNF444, ZNF37A, ZNF223, VIPAS39, AHSA1, ZNF217, PEMT, EEF1A1, SUMF2,
NAPB, SH2D6, ADO, SNX27, ZNF354A, RNASEH2C, TMEM109, NCOA3, CCDC150, VTI1B, PHF13, PRAF2, THOC6, MAX, HCFC1R1, ZW10, LARS1, TOE1, MUTYH, H2AC19, H2AC18, SYT3, RALGAPA2, GALM, CIAO2A,
CCDC117, METTL26, COX7C, CAPN15, WBP2, ZNF343, THAP11, ZSCAN20, NAA38, CYB5D1, SYT5, PRORP, PPP2R3C, DESI2, MYBL1, AHCTF1, MAMSTR, ZC3H10, H4C5, ZNF235, LMNB2, NACA2, ZNF25, RPIA, H2BC4,
H2AC6, NUCB1, RPP30, ZNF181, WAPL, CCN1, ZNF155, ZNF227, COMMD9, ZNF485, ZNF45, ATP5PO, H2BC12L, VCPIP1, C8orf44-SGK3, RBL2, C19orf81, RDH14, MRPL54, APBA3, SAMD12, PLEKHA1, CAPN10, ZNF354B, GTF2H4,
ZNF239, REXO2, CFL1, TMED9, NUTF2, CENPT, MORF4L1, H4C8, KRABD2, TANC2, ALG14, PPP1R12B, ZNF570, IFT70B, UBE2V1, WRNIP1, SLC29A2, LIN37, MRPL19, ADAT1, MAP3K10, CHCHD3, SESN1, CEP57L1, ABCC5,
RPGRIP1L, FTO, SECISBP2, CSRNP2, RAB8B, RBM6, EMSY, SPDYE14, SPDYE10, PHF23, OSCAR, NDUFA3, UQCC4, ZNF835, PDE4DIP, VRK1, RAB3C, SLC38A7, POLR1B, M6PR, KLRG1, ZNF74, BIRC5, YWHAG, EIF4A2,
ZFR, QTRT2, CCDC191, ZNF26, RAB29, CNIH4, PPIL2, DCAF1, PTCD3, POLR1A, IPO13, MATCAP2, ZNF226, NFXL1, GATB, DPM3, CASTOR2, PRMT6, PRKCI, DNM1L, RAB1B, ZFP1, VPS28, IFTAP, MITF,
TERF2, VPS50, HEPACAM2, RAB1A, HBB, B3GALNT2, CCDC85B, GDAP1, RANGAP1, CC2D2B, CBX1, PLEKHA8, DYNLT2B, SCAMP3, HSPA13, ZNF606, ZNF879, CNPY2, VKORC1, FAM185A, NPL, TRAK2, STRADB, TMEM160, ZNF268,
CLINT1, SLC35B4, ZNF221, CD68, H4C3, LMTK3, AMMECR1L, GPKOW, PRKRIP1, BRIP1, DYNC2LI1, TRPC4AP, R3HCC1L, HEXIM2, ELP6, PHF1, PGM2L1, ID1, ZNF569, TPM1, NOP2, AHCY, EDC4, EIF2S2, PLAA,
IFT74, ARMH3, LTA4H, ZNF565, ZNF146, GPT2, ZNF451, GRAMD2A, MSH4, MEX3A, LMNA, GTF2I, POLG2, DIDO1, KSR1, TSNARE1, FBXO48, APLF, PRIM1, PEX39, ZSCAN5A, SLF2, ZNF589, ZNF302, MRPL40,
HIRA, ZNF34, ANXA4, AAK1, MEN1, DNAAF3, STX16, C18orf32, ZC3H11A, LHPP, EIF1B, IFT70A, SFXN5, NUTM2E, GPR137, IGSF9, SIRT7, ARL6, PDIA5, SLC38A9, DNAJB12, TLCD1, UFSP2, TTC13, RALBP1,
DHX30, TOM1, DNM1, CIZ1, METTL8, DCAF17, ZNF165, LZTR1, RPS6KB2, COA3, CNTD1, PCM1, NOS3, STRN, MYORG, ZNF891, ZNF10, FBXO9, UBAP2, TRMT1L, SWT1, PPP6C, USP35, KCTD21, FAM193A,
MAP2K6, THRAP3, BORCS7, CWC22, FRA10AC1, ZNF274, H2AC4, SERBP1, DDAH2, ZNF260, DNAJB14, MYL6B, SAMD13, CDK19, AMD1, PSMD6, RNMT, MIMS1, INPP5B, HEATR6, GPD1L, SRRM2, PA2G4, H3C10, ZNF180,
MED27, CCDC146, ZNF583, PPP1R7, PASK, FSD1, CCDC77, FCSK, TSNAX, RABL3, GTF2E1, SNAPC3, FAM234B, NUDT13, AIRIM, FAM53C, DPH2, CDC25C, TMEM102, MPI, CYRIB, B3GALT4, L3MBTL2, TMED5, CCDC18,
RIT1, ZMAT5, UQCR10, C16orf86, CDCA8, RAD54L2, TMEM214, ESCO2, ZNF286A, ZNF84, H2BC14, H2AC14, PGK1, UCK1, IFRD1, MARCHF5, CPEB3, ZFP90, NICN1, ZC4H2, H2BC13, H2AC13, PSMD10, ATG4A, AGO3,
PRICKLE2, KANSL1, ACP6, ZCWPW2, AZI2, ZNF331, ING3, MON1A, THOC3, NMT1, DCAKD, ADAM22, PIGU, TRUB1, RNF225, PAK2, ZNF2, RPP40, ATP5F1E, DUS3L, GID4, ATPAF2, KBTBD8, INTS15, ZNF582,
ZNF284, RBBP9, MED23, SERPINI1, PDCD10, TBC1D23, BCAS1, STARD10, UBALD1, POC1A, GGH, ZNF790, ADCK1, EXOSC6, RCC1, SEPTIN8, UBE2D1, MARS1, DCAF10, ARHGAP9, GAPVD1, WASHC4, FTL, CEP128, ZNF571,
ZNF540, TOP3B, RPL8, ZMYND8, ZNF473, VRK3, SKP2, LMBRD2, ABRAXAS2, POMT2, GSTZ1, FGFR1, CLTC, CARS1, PRKN, PACRG, NOLC1, IRF2BP1, SEC11C, C12orf43, ZNF567, HACE1, DTX2, NOP16, HIGD2A,
ESPL1, ZNF667, PYGO2, LOC101928120, MROH6, RAB30, NUP153, TRIM37, ZNF850, GPR108, DNAJC9, POLK, CERT1, PHACTR4, NCOA4, MRPL53, LUC7L, HIRIP3, EXO1, MAN2C1, CBLL1, CALCOCO2, RAD51, BRD3, ZNF599,
RBL1, SIPA1, SAP30, TMEM127, CIAO1, RAB5C, TMEM150A, NPAS4, MRPL42, MGRN1, SELENOH, PPIA, CCDC126, AKAP8, H3C4, VAMP7, NR6A1, EPN1, B4GALT7, C5orf24, RPL15, NKIRAS1, LLGL1, ENTREP3, COX18,
DHRS11, C17orf75, ACBD5, APPBP2, TIMM22, ZNF56P, NTNG1, MRPL44, TMEM208, SRSF2, OTUD4, MFSD11, FBXL9P, IWS1, ZNF200, PPM1D, ZNF33A, TMEM33, AEBP2, EIF3CL, EIF3C, CAND1, HSP90AB1, NDST2, KIF3C,
ATXN7, ABCF2, XPOT, ADSS2, CHCHD6, KAT2A, N4BP2L2, NPM1, ZNFX1, SMUG1, UBC, FLOT1, SLC12A6, RUBCN, TIAL1, DAPK3, SLC44A1, ZNF263, DIMT1, BBS9, ETFDH, C4orf46, ZNF345, PEX26, RBM41,
CDC25A, SOX6, C11orf58, DENND2C, ZNF628, ABCB8, ZNF234, RAD18, ZNF530, H2BC15, H2AC15, H2BC7, H2AC7, CDC6, SEC61A1, SUCLG1, BAG2, ZNF470, RPP21, EXOSC4, ZNF829, ZNF568, TARBP2, FANK1, HSPA8,
PHLPP1, RPS27A, MXD1, CLHC1, WDR11, USP32, GTF2H2, THYN1, ACAD8, SMIM13, SEC14L1, SIRT4, PPIB, THAP10, LRRC49, DOK5, ACLY, RPS3, WASF1, CDC40, TMEM245, DDX49, COPE, MEA1, KLHDC3,
ATL3, PRKD3, ZSWIM8, NANOS1, GTF2H2C, TRIM16L, CCDC138, LCORL, ENOX2, TUBA1B, TMEM242, SLC4A2, LMAN2, CDK5, ZBTB7A, KATNAL1, FANCG, TMEM147, DMAP1, CREBL2, RPLP1, GGPS1, ARID4B, IMPDH2, MED13,
JTB, HNRNPUL1, CDK9, ZFP91, ZNF419, MTBP, MRPL13, ABCA7, SYNPR, INCENP, CYP24A1, UBL7, DCP1A, MKRN2, SLC37A3, MIER1, KTI12, ZNF383, PSMD2, MRPL33, SYNJ2BP-COX16, SYNJ2BP, NUF2, CLDN12, KLHL24,
ZNF773, MIB2, SPAST, PFDN4, ACADVL, GTF2IRD2B, FHIT, TMEM258, FEN1, GTF2H2C_2, SMIM30, MRPL12, MOV10, RLIG1, AGAP1, SLC38A2, TACO1, NME1-NME2, NME1, DPF1, CFDP1, ZNF549, ZCCHC7, POLR2C, TAF8,
POMGNT2, EDEM2, RIDA, POP1, WDFY2, RAD51B, ALG10B, SLC25A24, RPLP2, LRWD1, KIAA1586, ALKBH4, UBXN4, ATP6V0B, MTR, H1-1, CEP15, ZNF277, DOCK4, USP40, EIF1, ZBTB37, DPM2, PRKAG1, ZNF587,
RGL2, MNAT1, FNTB, TTC4, C7orf25, NEIL1, CALM2, ATAT1, LPXN, FAM53B, TLN1, CREB3, FKBP4, SIKE1, PARD6B, ISCA1, ZNF219, WDTC1, RBM4, BET1, CANT1, RPL37, CADPS, ZNF529, ZNF222,
SLC3A2, VPS39, GPANK1, CSNK2B, CPSF1, ABLIM2, CEP162, SCG5, RPLP0, TMOD3, SF3B6, FAM228B, TRDMT1, TCOF1, NOTCH2NLA, SACK1E, HBP1, CIC, MITD1, XRRA1, SPCS2, ZNF285, PACC1, PTPN23, TMEM74,
SYNRG, MRPS18B, SNTN, MRPS31, GTF2A2, ZFP14, NUMA1, LRTOMT, ZNF17, ZNF782, AGBL2, MYL12A, EIF2D, ZNF772, SH3BGRL2, TSLIG3B, SGF29, ADK, ABCF3, TMEM41A, PEX3, PACS1, ADAT2, KMT2D, ST3GAL3

Factor: CTR9 (CTR9 component of Paf1/RNA polymerase II complex)
